negative regulation of macrophage differentiation
Xenopus laevis, Gene Ontology annotations

Any process that stops, prevents, or reduces the frequency, rate or extent of macrophage differentiation.

Identifier: GO:0045650
Synonyms: down regulation of macrophage differentiation; down-regulation of macrophage differentiation; downregulation of macrophage differentiation
Parent terms: is a negative regulation of myeloid leukocyte differentiation; is a regulation of macrophage differentiation
Regulates: negatively regulates macrophage differentiation
Aspect: biological process
Evidence codes: ISS sequence or structural similarity

Genes annotated directly (2):
- qki.L (QKI, KH domain containing, RNA binding L homeolog): acts upstream of or within, ISS
- qki.S (QKI, KH domain containing, RNA binding S homeolog): acts upstream of or within, ISS
